insulin receptor signaling pathway
Homo sapiens, Harmonizome dataset GO Biological Process Annotations 2025

The series of molecular signals generated as a consequence of the insulin receptor binding to insulin. (Gene Ontology, GO_0008286)

Link: http://amigo.geneontology.org/amigo/term/GO:0008286
Set type: biological process
Association: gene-biological process associations from curated gene annotations
Measurement: association by literature curation

Genes (52):
- AKT1 (AKT serine/threonine kinase 1)
- AKT2 (AKT serine/threonine kinase 2)
- AP3S1 (adaptor related protein complex 3 subunit sigma 1)
- APPL1 (adaptor protein, phosphotyrosine interacting with PH domain and leucine zipper 1)
- BAIAP2 (BAR/IMD domain containing adaptor protein 2)
- BCAR1 (BCAR1 scaffold protein, Cas family member)
- BCAR3 (BCAR3 adaptor protein, NSP family member)
- C2CD5 (C2 calcium dependent domain containing 5)
- CAV2 (caveolin 2)
- FER (FER tyrosine kinase)
- FOXC2 (forkhead box C2)
- FOXO1 (forkhead box O1)
- FOXO4 (forkhead box O4)
- GPLD1 (glycosylphosphatidylinositol specific phospholipase D1)
- GRB10 (growth factor receptor bound protein 10)
- GRB14 (growth factor receptor bound protein 14)
- GRB2 (growth factor receptor bound protein 2)
- GRB7 (growth factor receptor bound protein 7)
- GSK3A (glycogen synthase kinase 3 alpha)
- GSK3B (glycogen synthase kinase 3 beta)
- IDE (insulin degrading enzyme)
- IGF1 (insulin like growth factor 1)
- IGF1R (insulin like growth factor 1 receptor)
- IGF2 (insulin like growth factor 2)
- INS (insulin)
- INSR (insulin receptor)
- INSRR (insulin receptor related receptor)
- IRS1 (insulin receptor substrate 1)
- IRS2 (insulin receptor substrate 2)
- IRS4 (insulin receptor substrate 4)
- MTCL2 (microtubule crosslinking factor 2)
- NAMPT (nicotinamide phosphoribosyltransferase)
- PDK2 (pyruvate dehydrogenase kinase 2)
- PDK4 (pyruvate dehydrogenase kinase 4)
- PHIP (PHIP subunit of CUL4-Ring ligase complex)
- PIGU (phosphatidylinositol glycan anchor biosynthesis class U)
- PIK3C2A (phosphatidylinositol-4-phosphate 3-kinase catalytic subunit type 2 alpha)
- PIK3CA (phosphatidylinositol-4,5-bisphosphate 3-kinase catalytic subunit alpha)
- PIK3R1 (phosphoinositide-3-kinase regulatory subunit 1)
- PIK3R2 (phosphoinositide-3-kinase regulatory subunit 2)
- PIK3R3 (phosphoinositide-3-kinase regulatory subunit 3)
- PROC (protein C, inactivator of coagulation factors Va and VIIIa)
- PTPN2 (protein tyrosine phosphatase non-receptor type 2)
- RARRES2 (retinoic acid receptor responder 2)
- RHOQ (ras homolog family member Q)
- SH2B2 (SH2B adaptor protein 2)
- SHC1 (SHC adaptor protein 1)
- SLC39A14 (solute carrier family 39 member 14)
- SOCS4 (suppressor of cytokine signaling 4)
- SORBS1 (sorbin and SH3 domain containing 1)
- STXBP4 (syntaxin binding protein 4)
- ZNF106 (zinc finger protein 106)
